# idoxuridine

Organism: Homo sapiens
Source: DSigDB
Evidence: approved drug, PubChem bioassay activity

Targets (3):
- NR0B1 (nuclear receptor subfamily 0 group B member 1)
- NR5A1 (nuclear receptor subfamily 5 group A member 1)
- TDP1 (tyrosyl-DNA phosphodiesterase 1): Potency 1.2995 uM; Potency 2.0596 uM; Potency 2.5464 uM; Potency 3.5969 uM
